Organism: Homo sapiens
Source: Gene Ontology annotations
Aspect: molecular function
Evidence codes: IBA biological aspect of ancestor; IDA direct assay; IEA electronic annotation; IMP mutant phenotype; NAS non-traceable author statement

Genes annotated directly (23):
- ASCC2 (activating signal cointegrator 1 complex subunit 2): enables, IDA (has input RPS20; part of rescue of stalled cytosolic ribosome) PMID:36302773
- ATRIP (ATR interacting protein): enables, IDA PMID:24332808
- FAAP20 (FA core complex associated protein 20): enables, IDA PMID:22343915; IDA PMID:22705371; IBA
- IKBKG (inhibitor of nuclear factor kappa B kinase regulatory subunit gamma): enables, IDA PMID:18287044; IEA; IBA
- MINDY2 (MINDY lysine 48 deubiquitinase 2): enables, IDA PMID:28082312
- NPLOC4 (NPL4 homolog, ubiquitin recognition factor): contributes to, IEA
- OPTN (optineurin): enables, IEA; IBA
- OTUD7B (OTU deubiquitinase 7B): enables, IBA; IEA
- PARP10 (poly(ADP-ribose) polymerase family member 10): enables, IMP PMID:23575687
- PRPF8 (pre-mRNA processing factor 8): enables, IDA PMID:20595234
- RNF168 (ring finger protein 168): enables, IDA PMID:19500350; IDA PMID:21041483; IDA PMID:22742833
- RNF169 (ring finger protein 169): enables, IDA PMID:22492721; IDA PMID:22733822; IDA PMID:22742833
- RNF31 (ring finger protein 31): enables, IBA
- SPRTN (SprT-like N-terminal domain): enables, IDA PMID:22681887; IDA PMID:23042605
- SQSTM1 (sequestosome 1): enables, IDA PMID:28404643; IDA (part of membraneless organelle assembly) PMID:29343546; IBA; IEA
- TAB2 (TGF-beta activated kinase 1 (MAP3K7) binding protein 2): enables, IDA PMID:15327770; IDA PMID:19935683; IDA PMID:22158122; IDA (part of positive regulation of canonical NF-kappaB signal transduction) PMID:27746020; 2 more
- TAB3 (TGF-beta activated kinase 1 (MAP3K7) binding protein 3): enables, IDA PMID:15327770; IDA PMID:22158122; IEA
- TNIP2 (TNFAIP3 interacting protein 2): enables, IEA
- UIMC1 (ubiquitin interaction motif containing 1): enables, IDA PMID:17525341; IDA PMID:17525342; IDA PMID:19261749; IDA PMID:22742833; 1 more
- WDR81 (WD repeat domain 81): enables, IDA PMID:28404643
- ZBTB1 (zinc finger and BTB domain containing 1): enables, IDA PMID:24657165
- ZRANB1 (zinc finger RANBP2-type containing 1): enables, IDA PMID:18281465; IBA
- ZRANB3 (zinc finger RANBP2-type containing 3): enables, IDA PMID:22704558; IDA PMID:22705370; IDA PMID:22759634

Shown not to apply (1):
- IKBKE (inhibitor of nuclear factor kappa B kinase subunit epsilon): enables, IMP PMID:24882218

Complexes and other annotated entities (2):
- BRCA1-A complex: enables, NAS PMID:20656689
- UBC13-UEV1A ubiquitin-conjugating enzyme E2 complex: enables, IDA PMID:11057907

GO term: K63-linked polyubiquitin modification-dependent protein binding
Binding to a protein upon poly-ubiquitination formed by linkages between lysine residues at position 63 in the target protein.
Identifier: GO:0070530
Parent terms: is a polyubiquitin modification-dependent protein binding
